Gene list: LINC01732
Species: Homo sapiens
Database: Enrichr library lncHUB lncRNA Co-Expression
Set type: genes whose expression correlates most with the named gene across public RNA-seq samples
Resource: https://amp.pharm.mssm.edu/lnchub/

Genes (100):
ZBBX, TMEM231, CFAP144, LRRC23, SNTN, CFAP52, C11orf97, TEKT1, ODAD1, CFAP57, DNAAF6, ENKUR, AKAP14, CFAP161, CFAP299, EFHB, CFAP90, CDHR4, ODAD4, DNAI2, CFAP157, CFAP210, CFAP184, VWA3B, C1orf87,
SAXO4, SERPINB13, RIBC1, FAM216B, SAXO2, TPPP3, GAS2L2, SPEF1, HOATZ, MORN5, GAGE10, DNAAF1, RSPH4A, LRRC43, DRC2, CIBAR2, CFAP276, DNAI1, CFAP53, TMEM212, ARMC3, LRRC46, CATSPERD, FOXJ1, CDHR3,
GAGE12J, CIMAP3, LRRC18, PPIL6, LRRC74B, TEKT2, KIAA2012, DTHD1, CFAP97D2, DCDC2B, CIMIP6, DYNLRB2, CFAP65, ANKRD66, TOGARAM2, FAM81B, C6orf118, CFAP141, CIMIP1, CFAP77, MAP3K19, DRC1, ROPN1L, DNAH9, PIERCE1,
DNAAF8, CCDC33, VWA3A, TTC16, CFAP43, CFAP45, STOML3, CFAP107, CFAP126, SPMIP6, SPAG8, WDR38, CFAP206, CAPSL, LRRC71, DNAH12, CLXN, RSPH1, CFAP100, ZMYND10, CFAP263, DYDC2, TUBA4B, APOBEC4, LDLRAD1
